Ndc80 complex
Candidozyma auris, Gene Ontology annotations

An essential outer kinetochore complex involved in the attachment of microtubule ends to the chromosomes during mitosis.

Identifier: GO:0031262
Synonyms: Nuf2-Ndc80 complex
Parent terms: is a protein-containing complex; part of outer kinetochore
Aspect: cellular component
Evidence codes: IEA electronic annotation

Genes annotated directly (1):
- B9J08_004258: part of, IEA
